GO term: glucagon-like peptide 1 receptor activity
Species: Bos taurus
Database: Gene Ontology annotations
Description: Combining with glucagon-like peptide 1 and transmitting the signal across the membrane by activating an associated G-protein.
Identifier: GO:0044508
Parent terms: is a G protein-coupled peptide receptor activity
Aspect: molecular function
Evidence codes: IEA electronic annotation

Genes annotated directly (1):
- GLP1R (glucagon like peptide 1 receptor): enables, IEA
